Organism: Rattus norvegicus
Source: miEAA, GO Annotations indirect mature

microRNAs (1):
- rno-miR-133a-3p

microRNA set: apoptosome (GO:0043293)
